hsa-miR-7-1-3p
Homo sapiens, DIANA-TarBase v9

Targets supported by CLASH (1):
- TBC1D1 (TBC1 domain family member 1)

Targets supported by HITS-CLIP (211):
CPEB3, VPS13D, CCDC186, RC3H1, MCC, ARRDC3, ZFR, BZW2, API5, PI4K2B, SSR3, TIMP3, BRD4, DDX3Y, PTPRF, MEF2D, ST3GAL5, RHOBTB3, CADPS2, SCML2, HNRNPH3, RCN2, SNAP91, VAPA, AP3D1,
MED18, SNX14, MTA3, C22orf39, SP4, RBM5, CALM1, PWWP3B, LRRC28, TMEM98, TRIO, AP4E1, CPD, EPS8, PLS3, MYOF, NALCN, UBE3C, DCTN1, SLC25A13, USP8, NHS, HNRNPA3, CAND1, TMEM59,
BRD2, RBM27, SDCCAG8, GAPVD1, PPP1R1B, IVNS1ABP, ZNF830, GHITM, PPP4R4, MAGT1, COPS4, TOGARAM1, RNFT1, MAP2, SNX4, ITPR1, VPS11, CDKN2C, RSBN1, NCAM1, STK4, FGFR3, HERC4, FUBP1, MARCHF7,
SMAD5, HMGCS1, ZNF292, CCN2, ATL2, NRP1, ADAMTS6, VTA1, USP47, BRINP1, DNAJC13, DOK4, MEF2A, SEC22A, ITPR2, LRRK2, SEMA4C, SPAST, NPLOC4, ACSL3, SMNDC1, ATP6V0A2, EIF5A, FOXN3, GLUD2,
VIRMA, TBCCD1, DOCK4, EPS15L1, UAP1, RALGDS, ICE1, SP2, HIRA, ASPM, MDN1, DARS1, DMTF1, PCNX4, PPP6C, SEC31A, HNRNPF, SYT4, OXA1L, NDUFAF7, ARHGAP12, DHX30, MAPK1IP1L, SEC24B, ATRX,
SUZ12, UBR2, LIN7C, ATF7IP, FOXN2, MAP3K2, CCT6A, E2F7, PSMA3, MET, SUGP2, SPTSSB, VPS13B, WAC, BIRC6, RFX7, TADA2A, HIPK1, GIGYF2, HERC1, MAST4, PEG3, ADK, HIVEP3, TJP1,
SLC9A6, MAPK6, NUTF2, TRIM23, RICTOR, MYBL1, ERC2, CTNNAL1, UBR3, TOP2A, EFNB2, NCOA6, SYAP1, MBTPS2, VSTM2A, CPLX1, PTK2, RBM27-POU4F3, ARHGEF28, NLGN1, EIF5AL1, PTX3, ADAM10, DCAF8, TSN,
USF3, DLC1, NET1, GABRG2, ASH1L, FGF2, UBN1, ANKIB1, BRWD3, SPSB1, ENSG00000285982, RC3H2, TCEA1, ZDHHC2, PAFAH1B1, UPF2, CPEB4, SAMD4B, SIX1, MTMR4, TM9SF3, UBP1, HNRNPM, UTY, AP1S2,
TRAPPC10, SLC25A32, GREB1, RYBP, ARMCX2, MDGA2, SORCS3, PANK2, RNF2, DEK, LIN7A

Targets supported by HITS-CLIP, PAR-CLIP (13):
AFDN, AFTPH, DDX3X, LCOR, MED13, MIER3, NUDT9, NUFIP2, OGA, PAK2, RBM25, SSX2IP, UBE2V2

Targets supported by PAR-CLIP (123):
- KPNA2 (karyopherin subunit alpha 2)
- LEPROTL1 (leptin receptor overlapping transcript like 1)
- ZBTB10 (zinc finger and BTB domain containing 10)
- RNF103 (ring finger protein 103)
- PUM2 (pumilio RNA binding family member 2)
- BTBD3 (BTB domain containing 3)
- FOXO1 (forkhead box O1)
- ZFYVE9 (zinc finger FYVE-type containing 9)
- AKTIP (AKT interacting protein)
- OAS2 (2'-5'-oligoadenylate synthetase 2)
- MMS22L (MMS22 like, DNA repair protein)
- GLS (glutaminase)
- IPO7 (importin 7)
- MIDEAS (mitotic deacetylase associated SANT domain protein)
- EIF4G2 (eukaryotic translation initiation factor 4 gamma 2)
- PLXNC1 (plexin C1)
- UBE2G1 (ubiquitin conjugating enzyme E2 G1)
- NOL10 (nucleolar protein 10)
- RAP2B (RAP2B, member of RAS oncogene family)
- SLC25A30 (solute carrier family 25 member 30)
- HYCC2 (hyccin PI4KA lipid kinase complex subunit 2)
- PCNP (PEST proteolytic signal containing nuclear protein)
- OCRL (OCRL inositol polyphosphate-5-phosphatase)
- CCNT2 (cyclin T2)
- MORF4L1 (mortality factor 4 like 1)
- ABHD2 (abhydrolase domain containing 2, acylglycerol lipase)
- LRBA (LPS responsive beige-like anchor protein)
- RAB18 (RAB18, member RAS oncogene family)
- CDV3 (CDV3 homolog)
- SELENOF (selenoprotein F)
- SCD (stearoyl-CoA desaturase)
- COX6A1 (cytochrome c oxidase subunit 6A1)
- LMBR1L (limb development membrane protein 1 like)
- STAG2 (STAG2 cohesin complex component)
- ANKRD13C (ankyrin repeat domain 13C)
- LOC128125822 (uncharacterized LOC128125822)
- BUB3 (BUB3 mitotic checkpoint protein)
- PLA2G12A (phospholipase A2 group XIIA)
- SNRK (SNF related kinase)
- PARD6B (par-6 family cell polarity regulator beta)
- NUP153 (nucleoporin 153)
- PRDM15 (PR/SET domain 15)
- AXIN2 (axin 2)
- FAM91A1 (family with sequence similarity 91 member A1)
- MRPL1 (mitochondrial ribosomal protein L1)
- LRRC1 (leucine rich repeat containing 1)
- GNB1 (G protein subunit beta 1)
- RACGAP1 (Rac GTPase activating protein 1)
- ID2 (inhibitor of DNA binding 2)
- SENP5 (SUMO specific peptidase 5)
- NCK2 (NCK adaptor protein 2)
- RAB1A (RAB1A, member RAS oncogene family)
- CREBZF (CREB/ATF bZIP transcription factor)
- MEX3C (mex-3 RNA binding family member C)
- RBM39 (RNA binding motif protein 39)
- KAT6A (lysine acetyltransferase 6A)
- MARCKS (myristoylated alanine rich protein kinase C substrate)
- XPO1 (exportin 1)
- SRSF7 (serine and arginine rich splicing factor 7)
- LPIN1 (lipin 1)
- BRWD1 (bromodomain and WD repeat domain containing 1)
- GAPT (GRB2 binding adaptor protein, transmembrane)
- SLC36A4 (solute carrier family 36 member 4)
- UBE2D1 (ubiquitin conjugating enzyme E2 D1)
- ANAPC5 (anaphase promoting complex subunit 5)
- CUX1 (cut like homeobox 1)
- ILF3 (interleukin enhancer binding factor 3)
- BTG2 (BTG anti-proliferation factor 2)
- CPS1 (carbamoyl-phosphate synthase 1)
- FXR1 (FMR1 autosomal homolog 1)
- MAP1B (microtubule associated protein 1B)
- ARHGAP5 (Rho GTPase activating protein 5)
- NDE1 (nudE neurodevelopment protein 1)
- ACSM5 (acyl-CoA synthetase medium chain family member 5)
- FHIP2A (FHF complex subunit HOOK interacting protein 2A)
- ITGB8 (integrin subunit beta 8)
- VASH2 (vasohibin 2)
- NFKBIB (NFKB inhibitor beta)
- ZNF217 (zinc finger protein 217)
- SLC2A3 (solute carrier family 2 member 3)
- PPIF (peptidylprolyl isomerase F)
- HBEGF (heparin binding EGF like growth factor)
- ENAH (ENAH actin regulator)
- ENSA (endosulfine alpha)
- MED28 (mediator complex subunit 28)
- SLC15A4 (solute carrier family 15 member 4)
- DENND6A (DENN domain containing 6A)
- ZNF318 (zinc finger protein 318)
- RGS2 (regulator of G protein signaling 2)
- ARHGEF17 (Rho guanine nucleotide exchange factor 17)
- SKIL (SKI like proto-oncogene)
- PIAS4 (protein inhibitor of activated STAT 4)
- BNC2 (basonuclin zinc finger protein 2)
- CHST3 (carbohydrate sulfotransferase 3)
- HIPK3 (homeodomain interacting protein kinase 3)
- REEP3 (receptor accessory protein 3)
- PPTC7 (protein phosphatase targeting COQ7)
- CREB3L2 (cAMP responsive element binding protein 3 like 2)
- C1QBP (complement C1q binding protein)
- SLC39A10 (solute carrier family 39 member 10)
- INSIG1 (insulin induced gene 1)
- AEN (apoptosis enhancing nuclease)
- LRCH3 (leucine rich repeats and calponin homology domain containing 3)
- NUCLEOLIN (nucleolin multifunctional protein)
- RETREG2 (reticulophagy regulator family member 2)
- CEP112 (centrosomal protein 112)
- RGMB (repulsive guidance molecule BMP co-receptor b)
- DKK1 (dickkopf Wnt signaling pathway inhibitor 1)
- NDUFB2 (NADH:ubiquinone oxidoreductase subunit B2)
- COL3A1 (collagen type III alpha 1 chain)
- CD164 (CD164 molecule)
- RAB14 (RAB14, member RAS oncogene family)
- RRS1 (regulator of ribosome synthesis 1)
- ZBTB25 (zinc finger and BTB domain containing 25)
- TTC39A (tetratricopeptide repeat domain 39A)
- GREM1 (gremlin 1, DAN family BMP antagonist)
- BACH1 (BTB domain and CNC homolog 1)
- PHF6 (PHD finger protein 6)
- RNF4 (ring finger protein 4)
- KLHL8 (kelch like family member 8)
- MAVS (mitochondrial antiviral signaling protein)
- ELL (elongation factor for RNA polymerase II)
- SERP1 (stress associated endoplasmic reticulum protein 1)

Targets supported by qCLASH (2):
- TMEM33 (transmembrane protein 33)
- SRPRA (SRP receptor subunit alpha)
